Pathway: Venlafaxine Metabolism Pathway
Species: Homo sapiens
Database: PathWhiz, Enrichment Map gene sets
Identifier: PW000612

Genes (6):
- ABCB1 (ATP binding cassette subfamily B member 1)
- SLC6A4 (solute carrier family 6 member 4)
- CYP3A4 (cytochrome P450 family 3 subfamily A member 4)
- CYP2C19 (cytochrome P450 family 2 subfamily C member 19)
- CYP2D6 (cytochrome P450 family 2 subfamily D member 6 (gene/pseudogene))
- SLC6A2 (solute carrier family 6 member 2)
